AGMAT
Homo sapiens, miEAA, miRTarBase mature

microRNAs (73):
- hsa-miR-186-3p
- hsa-miR-5089-5p
- hsa-miR-1-3p
- hsa-miR-92b-3p
- hsa-miR-6736-5p
- hsa-miR-20b-5p
- hsa-miR-520e-3p
- hsa-miR-212-5p
- hsa-miR-92a-3p
- hsa-miR-512-3p
- hsa-miR-302b-3p
- hsa-miR-6720-5p
- hsa-miR-4757-5p
- hsa-miR-20a-5p
- hsa-miR-766-3p
- hsa-miR-7703
- hsa-miR-520g-3p
- hsa-miR-150-5p
- hsa-miR-6506-5p
- hsa-miR-6742-3p
- hsa-miR-6776-5p
- hsa-miR-1323
- hsa-miR-6849-3p
- hsa-miR-363-3p
- hsa-miR-520a-3p
- hsa-miR-619-5p
- hsa-miR-373-3p
- hsa-miR-520d-3p
- hsa-miR-6778-3p
- hsa-miR-18a-3p
- hsa-miR-1224-3p
- hsa-miR-8079
- hsa-miR-508-5p
- hsa-miR-17-5p
- hsa-miR-1913
- hsa-miR-4504
- hsa-miR-93-5p
- hsa-miR-4325
- hsa-miR-526b-3p
- hsa-miR-661
- hsa-miR-16-2-3p
- hsa-miR-302e
- hsa-let-7e-5p
- hsa-miR-302a-3p
- hsa-miR-6513-3p
- hsa-miR-25-3p
- hsa-miR-372-3p
- hsa-miR-1262
- hsa-miR-6813-3p
- hsa-miR-548o-3p
- hsa-miR-6878-3p
- hsa-miR-26b-5p
- hsa-miR-4731-5p
- hsa-miR-324-3p
- hsa-miR-32-5p
- hsa-miR-6512-3p
- hsa-miR-367-3p
- hsa-miR-106a-5p
- hsa-miR-1306-5p
- hsa-miR-106b-5p
- hsa-miR-520b-3p
- hsa-miR-548p
- hsa-miR-5589-5p
- hsa-miR-6744-3p
- hsa-miR-302c-3p
- hsa-miR-520c-3p
- hsa-miR-302d-3p
- hsa-miR-4701-3p
- hsa-miR-519d-3p
- hsa-miR-195-3p
- hsa-miR-1245a
- hsa-miR-4517
- hsa-miR-520h
